Organism: Rattus norvegicus
Source: Rat Genome Database disease ontology annotations
Evidence codes: ISO sequence orthology

Genes annotated directly (2):
- Ndufv1 (NADH:ubiquinone oxidoreductase core subunit V1): ISO from OMIM; ISO from ClinVar PMID:10080174
- Nrap (nebulin-related anchoring protein): ISO from ClinVar PMID:25741868

Disease: nuclear type mitochondrial complex I deficiency 4
A nuclear type mitochondrial complex I deficiency that has material basis in homozygous or compound heterozygous mutation in the NDUFV1 gene on chromosome 11q13.2.
Identifier: DOID:0112082
Synonyms: MC1DN4; NDUFV1-related condition; NDUFV1-related disorder; NDUFV1-related disorders
Parent terms: is a autosomal recessive disease; is a nuclear type mitochondrial complex I deficiency
